Relations of Homo sapiens PTCD3 in curated interaction databases, through Pathway Commons

PTCD3 interacts with AARS2 (BioGRID) [PMID 34079125]; ABT1 (BioGRID) [PMID 33961781]; ACAD9 (BioGRID) [PMID 32877691]; ACIN1 (BioGRID) [PMID 22939629]; AGO1 (IntAct/BioGRID) [PMID 17932509]; AGO2 (IntAct/BioGRID) [PMID 17932509]; AIFM1 (IntAct/BioGRID) [PMID 29568061]; ALYREF (IntAct/BioGRID) [PMID 30833792]; AMOTL1 (BioGRID) [PMID 24981860]; APOBEC3D (BioGRID) [PMID 33961781]; APOO (BioGRID) [PMID 32877691]; ARL14 (BioGRID) [PMID 35844135]; ARMC8 (BioGRID) [PMID 29911972]; ATAD3A (IntAct) [PMID 22453275]; ATAD3B (IntAct) [PMID 22453275]; ATF4 (IntAct/BioGRID/HPRD) [PMID 16189514]; AUH (BioGRID) [PMID 32877691]; AURKAIP1 (IntAct/BioGRID) [PMID 28514442, 29568061, 32737313, 33961781]; BAP1 (BioGRID) [PMID 35446349]; BIRC3 (BioGRID) [PMID 30948266]; BIRC7 (BioGRID) [PMID 21516116]; BMI1 (BioGRID) [PMID 24457600]; BTF3 (BioGRID) [PMID 33644029]; C1QBP (BioGRID) [PMID 22904065, 32877691]; C8orf82 (BioGRID) [PMID 32877691].
PTCD3 interacts with C9orf78 (BioGRID) [PMID 35241646]; CALR (BioGRID) [PMID 35831314]; CAND1 (IntAct/BioGRID) [PMID 21145461]; CCDC59 (IntAct/BioGRID) [PMID 28514442]; CCDC90B (BioGRID) [PMID 32877691]; CD55 (BioGRID) [PMID 22939629]; CELF1 (BioGRID) [PMID 29395067]; CEP250 (BioGRID) [PMID 23443559]; CFTR (IntAct/BioGRID) [PMID 26618866, 36012204]; CGAS (BioGRID) [PMID 30471916]; CHCHD1 (IntAct/BioGRID) [PMID 32737313, 32877691]; CLK3 (IntAct/BioGRID) [PMID 32707033]; CLPB (BioGRID) [PMID 32877691]; CLPP (BioGRID) [PMID 32628020]; COQ8A (IntAct/BioGRID) [PMID 32707033]; COX14 (IntAct/BioGRID) [PMID 29568061]; COX15 (BioGRID) [PMID 32877691]; COX4I1 (IntAct/BioGRID) [PMID 29568061, 34079125]; COX8A (BioGRID) [PMID 34079125]; CRYZ (BioGRID) [PMID 32877691]; CS (BioGRID) [PMID 32877691, 34079125]; CSNK1D (IntAct/BioGRID) [PMID 32707033]; CTCF (IntAct/BioGRID) [PMID 34591612, 35271311]; CUL3 (IntAct/BioGRID) [PMID 21145461, 35563538]; DAP3 (IntAct/BioGRID) [PMID 24981860, 26344197, 32737313].
PTCD3 interacts with DAZL (BioGRID) [PMID 29395067]; DDRGK1 (BioGRID) [PMID 32807901]; DDX28 (BioGRID) [PMID 32877691]; DHX30 (BioGRID) [PMID 32877691]; DIABLO (BioGRID) [PMID 32877691]; DNAJA3 (BioGRID) [PMID 33957083]; DNAJC15 (BioGRID) [PMID 33957083]; DNAJC19 (BioGRID) [PMID 33957083]; DNAJC21 (BioGRID) [PMID 33957083]; DNAJC28 (BioGRID) [PMID 33957083]; DNAJC30 (BioGRID) [PMID 33957083]; DNAJC4 (BioGRID) [PMID 33957083]; DNAJC9 (BioGRID) [PMID 33957083]; DNM1L (IntAct) [PMID 30914652]; E4F1 (IntAct/BioGRID) [PMID 28514442, 33961781]; EFTUD2 (BioGRID) [PMID 28515276]; EIF3H (BioGRID) [PMID 35831314]; ELAVL1 (BioGRID) [PMID 29395067]; EP300 (BioGRID) [PMID 33742100]; ERAL1 (BioGRID) [PMID 33961781]; ERBB3 (IntAct/BioGRID) [PMID 24189400]; ESR1 (IntAct/BioGRID) [PMID 21182203, 31527615]; ESR2 (IntAct/BioGRID) [PMID 21182203, 25604459, 29509190]; EXD2 (BioGRID) [PMID 32877691]; EZH2 (BioGRID) [PMID 27634302].
PTCD3 interacts with FAM3C (BioGRID) [PMID 22939629]; FASTKD2 (BioGRID) [PMID 32877691]; FASTKD3 (BioGRID) [PMID 32877691]; FASTKD5 (BioGRID) [PMID 32877691]; FBL (IntAct/BioGRID) [PMID 29568061]; FBXW11 (BioGRID) [PMID 25332235]; FGF8 (IntAct/BioGRID) [PMID 28514442]; FGFR3 (IntAct/BioGRID) [PMID 35384245]; FHIP1B (IntAct) [PMID 34882091]; FHIP2B (IntAct) [PMID 34882091]; FOXA1 (BioGRID) [PMID 30572598]; FZR1 (BioGRID) [PMID 33306668]; GADD45GIP1 (IntAct) [PMID 32737313]; GATD3 (BioGRID) [PMID 32877691]; GFM1 (IntAct/BioGRID) [PMID 32737313, 32877691]; GFM2 (BioGRID) [PMID 32877691]; GLDC (BioGRID) [PMID 34244482]; GRSF1 (BioGRID) [PMID 23473034, 29395067, 32877691]; H1-7 (BioGRID) [PMID 33961781]; H2AC11 (BioGRID) [PMID 33961781]; H2AC13 (BioGRID) [PMID 33961781]; H2AC15 (BioGRID) [PMID 33961781]; H2AC16 (BioGRID) [PMID 33961781]; H2AC17 (BioGRID) [PMID 33961781]; H2AX (BioGRID) [PMID 16522924, 35831314].
PTCD3 interacts with H2BC14 (BioGRID) [PMID 35831314]; H3C1 (IntAct/BioGRID) [PMID 29568061]; H3C10 (IntAct/BioGRID) [PMID 29568061]; H3C11 (IntAct/BioGRID) [PMID 29568061]; H3C12 (IntAct/BioGRID) [PMID 29568061]; H3C2 (IntAct/BioGRID) [PMID 29568061]; H3C3 (IntAct/BioGRID) [PMID 29568061]; H3C4 (IntAct/BioGRID) [PMID 29568061]; H3C6 (IntAct/BioGRID) [PMID 29568061]; H3C7 (IntAct/BioGRID) [PMID 29568061]; H3C8 (IntAct/BioGRID) [PMID 29568061]; H4C1 (BioGRID) [PMID 35831314]; H4C11 (BioGRID) [PMID 35831314]; H4C12 (BioGRID) [PMID 35831314]; H4C13 (BioGRID) [PMID 35831314]; H4C14 (BioGRID) [PMID 35831314]; H4C15 (BioGRID) [PMID 35831314]; H4C16 (BioGRID) [PMID 35831314]; H4C2 (BioGRID) [PMID 35831314]; H4C3 (BioGRID) [PMID 35831314]; H4C4 (BioGRID) [PMID 35831314]; H4C5 (BioGRID) [PMID 35831314]; H4C6 (BioGRID) [PMID 35831314]; H4C8 (BioGRID) [PMID 35831314]; H4C9 (BioGRID) [PMID 35831314].
PTCD3 interacts with HDLBP (BioGRID) [PMID 36244648]; HEXIM1 (BioGRID) [PMID 29845934]; HGS (BioGRID) [PMID 19019082]; HINT2 (BioGRID) [PMID 32877691]; HMGB1 (IntAct/BioGRID) [PMID 29721183]; HNRNPA1 (BioGRID) [PMID 22446626, 26186194]; HNRNPL (BioGRID) [PMID 35271311]; HNRNPU (BioGRID) [PMID 33961781]; HSCB (BioGRID) [PMID 33957083]; HSPA5 (BioGRID) [PMID 35831314]; HSPA9 (BioGRID) [PMID 33957083]; HSPD1 (IntAct/BioGRID) [PMID 29568061]; IFITM2 (IntAct/HPRD) [PMID 16169070]; IGF2BP1 (BioGRID) [PMID 29395067]; IGF2BP2 (BioGRID) [PMID 29395067]; IMMP2L (IntAct/BioGRID) [PMID 31617661]; JUN (IntAct) [PMID 25609649]; KLF12 (IntAct/BioGRID) [PMID 35140242]; KLF15 (IntAct/BioGRID) [PMID 35140242]; KLF16 (IntAct/BioGRID) [PMID 35140242]; KLF4 (IntAct/BioGRID) [PMID 35140242]; L1TD1 (IntAct) [PMID 25702638]; LARP7 (BioGRID) [PMID 26725010, 29845934]; LCA5 (IntAct/BioGRID) [PMID 26638075]; LIN28A (IntAct/BioGRID) [PMID 33961781, 34816099].
PTCD3 interacts with LNX2 (IntAct/BioGRID) [PMID 21516116, 29892012, 31515488]; LONP1 (BioGRID) [PMID 32877691]; LRPPRC (BioGRID) [PMID 32877691]; LRRK2 (IntAct) [PMID 24725412, 31046837]; LUC7L (BioGRID) [PMID 26186194]; LUC7L2 (IntAct/BioGRID/HPRD) [PMID 16169070]; MAFB (BioGRID) [PMID 31822558]; MALAT1 (BioGRID) [PMID 28973437]; MAP3K14 (IntAct/BioGRID) [PMID 30833792]; MAST1 (IntAct/BioGRID) [PMID 32707033]; MCAT (BioGRID) [PMID 33961781]; MCU (BioGRID) [PMID 32877691]; MCUB (BioGRID) [PMID 32877691]; MCUR1 (BioGRID) [PMID 32877691]; MDH2 (BioGRID) [PMID 32877691]; MED23 (IntAct/BioGRID) [PMID 25281560]; MEPCE (BioGRID) [PMID 29845934]; METTL14 (BioGRID) [PMID 36597993]; METTL15 (BioGRID) [PMID 32877691]; METTL17 (BioGRID) [PMID 32877691]; MEX3B (BioGRID) [PMID 29395067]; MGST3 (IntAct) [PMID 29568061]; MIR128-2 (BioGRID) [PMID 28431233]; MIR18B (BioGRID) [PMID 28431233]; MIR200B (BioGRID) [PMID 28431233].
PTCD3 interacts with MIR200C (BioGRID) [PMID 28431233]; MIR205 (BioGRID) [PMID 28431233]; MIR21 (BioGRID) [PMID 28431233]; MIR214 (BioGRID) [PMID 28431233]; MIR34B (BioGRID) [PMID 28431233]; MIR34C (BioGRID) [PMID 28431233]; MIR363 (BioGRID) [PMID 28431233]; MIRLET7A2 (BioGRID) [PMID 28431233]; MIRLET7F2 (BioGRID) [PMID 28431233]; MIRLET7G (BioGRID) [PMID 28431233]; MKI67 (IntAct/BioGRID) [PMID 26949251]; MPV17 (BioGRID) [PMID 22939629]; MRM1 (BioGRID) [PMID 29568061]; MRPL10 (IntAct) [PMID 32737313]; MRPL11 (IntAct/BioGRID) [PMID 32737313, 32877691]; MRPL12 (IntAct) [PMID 32737313]; MRPL13 (IntAct) [PMID 32737313]; MRPL14 (IntAct) [PMID 32737313]; MRPL15 (IntAct) [PMID 32737313]; MRPL16 (IntAct) [PMID 32737313]; MRPL17 (IntAct) [PMID 32737313]; MRPL19 (IntAct) [PMID 32737313]; MRPL2 (IntAct/BioGRID) [PMID 32737313, 33961781]; MRPL20 (IntAct) [PMID 32737313]; MRPL21 (IntAct) [PMID 32737313].
PTCD3 interacts with MRPL23 (IntAct) [PMID 32737313]; MRPL24 (IntAct) [PMID 32737313]; MRPL27 (IntAct) [PMID 32737313]; MRPL28 (IntAct) [PMID 32737313]; MRPL3 (IntAct) [PMID 32737313]; MRPL30 (IntAct) [PMID 32737313]; MRPL32 (IntAct) [PMID 32737313]; MRPL33 (IntAct) [PMID 32737313]; MRPL34 (IntAct) [PMID 32737313]; MRPL35 (IntAct) [PMID 32737313]; MRPL36 (IntAct) [PMID 32737313]; MRPL37 (IntAct) [PMID 32737313]; MRPL38 (IntAct) [PMID 32737313]; MRPL39 (IntAct) [PMID 32737313]; MRPL4 (IntAct) [PMID 32737313]; MRPL40 (IntAct) [PMID 32737313]; MRPL41 (IntAct) [PMID 32737313]; MRPL42 (IntAct) [PMID 32737313]; MRPL43 (IntAct) [PMID 32737313]; MRPL44 (IntAct) [PMID 32737313]; MRPL45 (IntAct) [PMID 32737313]; MRPL46 (IntAct) [PMID 32737313]; MRPL47 (IntAct) [PMID 32737313]; MRPL48 (IntAct) [PMID 32737313]; MRPL49 (IntAct) [PMID 32737313].
PTCD3 interacts with MRPL50 (IntAct) [PMID 32737313]; MRPL51 (IntAct) [PMID 32737313]; MRPL53 (IntAct) [PMID 32737313]; MRPL54 (IntAct) [PMID 32737313]; MRPL55 (IntAct) [PMID 32737313]; MRPL57 (IntAct) [PMID 32737313]; MRPL58 (IntAct/BioGRID) [PMID 20186120, 32737313, 32877691]; MRPL9 (IntAct) [PMID 32737313]; MRPS10 (IntAct) [PMID 32737313]; MRPS11 (IntAct/BioGRID) [PMID 26186194, 28514442, 32737313, 33961781]; MRPS12 (IntAct/BioGRID) [PMID 32737313, 32877691]; MRPS14 (IntAct) [PMID 32737313]; MRPS15 (IntAct/BioGRID) [PMID 19427859, 28514442, 32737313, 33961781]; MRPS16 (IntAct) [PMID 32737313]; MRPS17 (IntAct/BioGRID) [PMID 32737313, 33961781]; MRPS18A (IntAct) [PMID 32737313]; MRPS18B (IntAct/BioGRID) [PMID 26344197, 32737313, 33961781]; MRPS18C (IntAct/BioGRID) [PMID 32737313, 33961781]; MRPS2 (IntAct/BioGRID) [PMID 24981860, 26186194, 26344197, 32737313, 33961781]; MRPS21 (IntAct) [PMID 32737313]; MRPS22 (IntAct/BioGRID) [PMID 26344197, 32737313]; MRPS23 (IntAct/BioGRID) [PMID 24981860, 26344197, 32737313, 33961781]; MRPS24 (IntAct/BioGRID) [PMID 32737313, 33961781]; MRPS25 (IntAct/BioGRID) [PMID 32737313, 33961781]; MRPS26 (IntAct/BioGRID) [PMID 32737313, 32877691, 33961781].
PTCD3 interacts with MRPS27 (IntAct/BioGRID) [PMID 28514442, 32737313, 33961781]; MRPS28 (IntAct/BioGRID) [PMID 24981860, 26344197, 32737313]; MRPS30 (IntAct) [PMID 32737313]; MRPS31 (IntAct/BioGRID) [PMID 24981860, 26186194, 26344197, 28514442, 32737313, 33961781]; MRPS33 (IntAct) [PMID 32737313]; MRPS34 (IntAct/BioGRID) [PMID 28514442, 32737313, 33961781]; MRPS35 (IntAct/BioGRID) [PMID 24981860, 26344197, 32737313]; MRPS5 (IntAct/BioGRID) [PMID 26186194, 28514442, 32737313]; MRPS6 (IntAct/BioGRID) [PMID 32737313, 33961781]; MRPS7 (IntAct) [PMID 32737313]; MRPS9 (IntAct/BioGRID) [PMID 26344197, 32737313, 33961781]; MRRF (BioGRID) [PMID 32877691]; MT-RNR1 (BioGRID) [PMID 19427859]; MTERF3 (BioGRID) [PMID 32877691]; MTFMT (BioGRID) [PMID 32877691]; MTG1 (BioGRID) [PMID 32877691]; MTG2 (BioGRID) [PMID 32877691]; MTIF2 (BioGRID) [PMID 32877691]; MTIF3 (BioGRID) [PMID 32877691]; MTNAP1 (BioGRID) [PMID 32877691]; MTRES1 (BioGRID) [PMID 32877691]; MTRF1 (BioGRID) [PMID 32877691]; MTRF1L (BioGRID) [PMID 32877691]; MTRFR (BioGRID) [PMID 32877691]; MYC (BioGRID) [PMID 29467282, 35013218, 36424410].
PTCD3 interacts with MYCN (BioGRID) [PMID 35013218]; MYO3B (IntAct/BioGRID) [PMID 32707033]; NANOG (BioGRID) [PMID 26687479]; NAP1L4 (BioGRID) [PMID 35831314]; NEIL1 (BioGRID) [PMID 33961781]; NGRN (BioGRID) [PMID 32877691]; NIFK (BioGRID) [PMID 26186194]; NOL12 (IntAct/BioGRID) [PMID 26186194, 28514442]; NOP53 (BioGRID) [PMID 33961781]; NPM1 (BioGRID) [PMID 35831314]; NR2C2 (BioGRID) [PMID 30463901]; NSA2 (BioGRID) [PMID 26186194]; NTRK1 (BioGRID) [PMID 25921289]; NXF1 (BioGRID) [PMID 29395067]; OTC (BioGRID) [PMID 32877691]; OTULIN (BioGRID) [PMID 36398858]; PARL (IntAct/BioGRID) [PMID 31617661]; PDGFB (IntAct/BioGRID) [PMID 28514442, 33961781]; PDHA1 (BioGRID) [PMID 34079125]; PDK1 (IntAct/BioGRID) [PMID 29568061]; PINK1 (BioGRID) [PMID 31300519]; PLEKHA4 (BioGRID) [PMID 31091453]; PLP2 (BioGRID) [PMID 22939629]; PMPCA (BioGRID) [PMID 32877691]; PMPCB (BioGRID) [PMID 32877691].
PTCD3 interacts with POU5F1 (BioGRID) [PMID 26687479]; PPIG (BioGRID) [PMID 35831314]; PRKN (BioGRID) [PMID 24244333, 35256949, 35509820]; PRMT1 (BioGRID) [PMID 34728620]; PRR3 (BioGRID) [PMID 33961781]; PRRC2A (BioGRID) [PMID 29395067]; PSKH1 (IntAct/BioGRID) [PMID 32707033]; PTPN3 (BioGRID) [PMID 28675297]; PTPRR (IntAct/BioGRID) [PMID 31980649]; RAF1 (BioGRID) [PMID 36244648]; RARA (BioGRID) [PMID 35831314]; RBM38 (IntAct/BioGRID) [PMID 28514442]; RBM39 (BioGRID) [PMID 28302793, 35271311]; RBM42 (IntAct/BioGRID) [PMID 28514442]; RBMS1 (BioGRID) [PMID 29395067]; RBMS2 (BioGRID) [PMID 33961781]; RC3H1 (BioGRID) [PMID 30209976]; RCHY1 (BioGRID) [PMID 34091597]; RECQL4 (BioGRID) [PMID 29229926]; RFXANK (IntAct/BioGRID) [PMID 17353931]; RHOG (BioGRID) [PMID 31871319]; RMND1 (BioGRID) [PMID 32877691]; RNF2 (BioGRID) [PMID 24457600]; RPL10 (BioGRID) [PMID 33961781]; RPL13 (BioGRID) [PMID 26186194, 33961781].
PTCD3 interacts with RPL17 (BioGRID) [PMID 33961781]; RPL19 (BioGRID) [PMID 33961781]; RPL35 (BioGRID) [PMID 33961781]; RPL36AL (BioGRID) [PMID 33961781]; RPL4 (BioGRID) [PMID 33961781]; RPL6 (IntAct/BioGRID) [PMID 26186194, 28514442]; RPS6 (IntAct/BioGRID) [PMID 29568061, 33961781]; RPS8 (IntAct/BioGRID) [PMID 26186194, 28514442, 33961781]; RPS9 (BioGRID) [PMID 33961781]; RPUSD3 (BioGRID) [PMID 32877691]; RPUSD4 (BioGRID) [PMID 32877691]; RRS1 (IntAct/BioGRID) [PMID 28514442]; SCO1 (IntAct/BioGRID) [PMID 29568061]; SGK3 (IntAct/BioGRID) [PMID 32707033]; SIRT4 (IntAct) [PMID 25525879]; SIRT7 (BioGRID) [PMID 22586326]; SLC25A51 (BioGRID) [PMID 32877691]; SLIRP (BioGRID) [PMID 32877691]; SMG7 (BioGRID) [PMID 29395067]; SMURF1 (BioGRID) [PMID 34662580]; SNAI1 (BioGRID) [PMID 29331416]; SNRNP70 (IntAct/BioGRID) [PMID 28514442, 29802200, 33961781]; SNRPA (BioGRID) [PMID 35271311]; SNRPB (BioGRID) [PMID 35271311]; SOX15 (IntAct/BioGRID) [PMID 35140242].
PTCD3 interacts with SOX2 (IntAct/BioGRID) [PMID 35140242]; SP100 (BioGRID) [PMID 31753913]; SP110 (BioGRID) [PMID 31753913]; SPICE1 (IntAct/BioGRID) [PMID 26638075]; SRP14 (BioGRID) [PMID 33961781]; SRPK2 (IntAct/BioGRID) [PMID 32707033]; SRSF1 (BioGRID) [PMID 33961781]; SRSF3 (BioGRID) [PMID 33961781]; SRSF5 (BioGRID) [PMID 33961781]; SRSF6 (BioGRID) [PMID 33961781]; SRSF7 (BioGRID) [PMID 33961781]; SSBP1 (IntAct/BioGRID) [PMID 22453275, 32877691]; SSX2IP (IntAct/BioGRID) [PMID 26638075]; STAU1 (BioGRID) [PMID 23125841, 30948266]; SURF1 (BioGRID) [PMID 32877691]; SUZ12 (BioGRID) [PMID 24457600, 27634302]; SYK (IntAct/BioGRID) [PMID 32707033]; SYNCRIP (BioGRID) [PMID 22939629, 29395067]; TACO1 (BioGRID) [PMID 32877691]; TBC1D2B (IntAct/BioGRID) [PMID 28514442, 33961781]; TBPL1 (IntAct/HPRD) [PMID 16169070]; TBRG4 (BioGRID) [PMID 32877691]; TCF7L2 (IntAct/BioGRID) [PMID 30833792]; TCOF1 (BioGRID) [PMID 35831314]; TEFM (IntAct/BioGRID) [PMID 21278163, 32877691].
PTCD3 interacts with TFAM (IntAct/BioGRID) [PMID 22453275, 32877691]; TIMM29 (BioGRID) [PMID 32877691]; TIPARP (BioGRID) [PMID 35439318]; TLX2 (IntAct/BioGRID) [PMID 35140242]; TMEM70 (BioGRID) [PMID 32877691]; TP53 (BioGRID) [PMID 23443559]; TRA2A (IntAct/BioGRID) [PMID 26186194, 28514442, 33961781]; TRAP1 (BioGRID) [PMID 34079125]; TRIM67 (BioGRID) [PMID 36215168]; TRMT10B (IntAct/BioGRID) [PMID 26186194, 28514442, 33961781]; TRMT61B (IntAct/BioGRID) [PMID 29568061]; TRUB2 (BioGRID) [PMID 32877691]; TSFM (BioGRID) [PMID 32877691]; TUFM (BioGRID) [PMID 32877691]; UBE3A (IntAct/BioGRID) [PMID 29426014]; UFL1 (BioGRID) [PMID 32807901]; VIRMA (BioGRID) [PMID 29507755]; VWA8 (BioGRID) [PMID 32877691]; XRN2 (BioGRID) [PMID 29395067]; YBX1 (IntAct/BioGRID) [PMID 22118625, 23986595, 25497084, 33961781]; YBX2 (BioGRID) [PMID 33961781]; YBX3 (BioGRID) [PMID 35831314]; ZBTB2 (BioGRID) [PMID 33301849]; ZBTB38 (BioGRID) [PMID 26186194]; ZBTB48 (IntAct/BioGRID) [PMID 28514442, 33961781].
PTCD3 interacts with ZC3H3 (IntAct/BioGRID) [PMID 26186194, 28514442, 33961781]; ZC3HAV1 (BioGRID) [PMID 29395067]; ZEB1 (BioGRID) [PMID 34462429]; ZFC3H1 (IntAct/BioGRID) [PMID 28514442, 33961781]; ZNF17 (BioGRID) [PMID 33961781]; ZNF2 (IntAct/BioGRID) [PMID 28514442]; ZNF331 (IntAct/BioGRID) [PMID 28514442]; ZNF346 (BioGRID) [PMID 33961781]; ZNF460 (BioGRID) [PMID 33961781]; ZNF574 (BioGRID) [PMID 33961781]; ZNF689 (BioGRID) [PMID 33961781]; ZNF707 (IntAct/BioGRID) [PMID 26186194, 28514442]; ZNF746 (BioGRID) [PMID 25315684]; ZRANB1 (BioGRID) [PMID 35944360].
PTCD3 is in a complex with AURKAIP1 (IntAct) [PMID 14681455, 25838379, 26789594, 27023846]; CALR (CORUM) [PMID 16522924]; CHCHD1 (IntAct) [PMID 14681455, 25838379, 26789594, 27023846]; DAP3 (IntAct) [PMID 14681455, 25838379, 26789594, 27023846]; H2AX (CORUM) [PMID 16522924]; H2BC14 (CORUM) [PMID 16522924]; H2BC26 (CORUM) [PMID 16522924]; H2BC3 (CORUM) [PMID 16522924]; H4C1 (CORUM) [PMID 16522924]; H4C11 (CORUM) [PMID 16522924]; H4C12 (CORUM) [PMID 16522924]; H4C13 (CORUM) [PMID 16522924]; H4C14 (CORUM) [PMID 16522924]; H4C15 (CORUM) [PMID 16522924]; H4C16 (CORUM) [PMID 16522924]; H4C2 (CORUM) [PMID 16522924]; H4C3 (CORUM) [PMID 16522924]; H4C4 (CORUM) [PMID 16522924]; H4C5 (CORUM) [PMID 16522924]; H4C6 (CORUM) [PMID 16522924]; H4C8 (CORUM) [PMID 16522924]; H4C9 (CORUM) [PMID 16522924]; HSPA5 (CORUM) [PMID 16522924]; MRPS10 (IntAct) [PMID 14681455, 25838379, 26789594, 27023846]; MRPS11 (IntAct) [PMID 14681455, 25838379, 26789594, 27023846].
PTCD3 is in a complex with MRPS12 (IntAct) [PMID 14681455, 25838379, 26789594, 27023846]; MRPS14 (IntAct) [PMID 14681455, 25838379, 26789594, 27023846]; MRPS15 (IntAct) [PMID 14681455, 25838379, 26789594, 27023846]; MRPS16 (IntAct) [PMID 14681455, 25838379, 26789594, 27023846]; MRPS17 (IntAct) [PMID 14681455, 25838379, 26789594, 27023846]; MRPS18B (IntAct) [PMID 14681455, 25838379, 26789594, 27023846]; MRPS18C (IntAct) [PMID 14681455, 25838379, 26789594, 27023846]; MRPS2 (IntAct) [PMID 14681455, 25838379, 26789594, 27023846]; MRPS21 (IntAct) [PMID 14681455, 25838379, 26789594, 27023846]; MRPS22 (IntAct) [PMID 14681455, 25838379, 26789594, 27023846]; MRPS23 (IntAct) [PMID 14681455, 25838379, 26789594, 27023846]; MRPS24 (IntAct) [PMID 14681455, 25838379, 26789594, 27023846]; MRPS25 (IntAct) [PMID 14681455, 25838379, 26789594, 27023846]; MRPS26 (IntAct) [PMID 14681455, 25838379, 26789594, 27023846]; MRPS27 (IntAct) [PMID 14681455, 25838379, 26789594, 27023846]; MRPS28 (IntAct) [PMID 14681455, 25838379, 26789594, 27023846]; MRPS31 (IntAct) [PMID 14681455, 25838379, 26789594, 27023846]; MRPS33 (IntAct) [PMID 14681455, 25838379, 26789594, 27023846]; MRPS34 (IntAct) [PMID 14681455, 25838379, 26789594, 27023846]; MRPS35 (IntAct) [PMID 14681455, 25838379, 26789594, 27023846]; MRPS5 (IntAct) [PMID 14681455, 25838379, 26789594, 27023846]; MRPS6 (IntAct) [PMID 14681455, 25838379, 26789594, 27023846]; MRPS7 (IntAct) [PMID 14681455, 25838379, 26789594, 27023846]; MRPS9 (IntAct) [PMID 14681455, 25838379, 26789594, 27023846]; NPM1 (CORUM) [PMID 16522924].
PTCD3 is in a complex with YBX3 (CORUM) [PMID 16522924].